Organism: Homo sapiens
Source: GenCC gene-disease validity submissions

Genes (1):
- HPSE2 (heparanase 2 (inactive)): moderate (autosomal recessive, Ambry Genetics); strong (autosomal recessive, Labcorp Genetics (formerly Invitae)) PMID:250432 PMID:282872; definitive (autosomal recessive, G2P) PMID:11446407 PMID:19669792; strong (autosomal recessive, PanelApp Australia) PMID:23313374 PMID:25145936

Disease: urofacial syndrome type 1
Identifier: MONDO:0009368
